mitochondrial small ribosomal subunit
Bos taurus, Gene Ontology annotations

The smaller of the two subunits of a mitochondrial ribosome.

Identifier: GO:0005763
Synonyms: mitochondrial ribosomal small subunit complex; mitochondrial ribosomal SSU complex
Parent terms: is a organellar small ribosomal subunit; is a mitochondrial protein-containing complex; part of mitochondrial ribosome
Aspect: cellular component
Evidence codes: HDA high-throughput direct assay; IBA biological aspect of ancestor; IDA direct assay; IEA electronic annotation

Genes annotated directly (32):
- MRPS15 (mitochondrial ribosomal protein S15): part of, HDA PMID:11402041; IDA PMID:24799711; IBA; IEA
- MRPS11 (mitochondrial ribosomal protein S11): part of, IDA PMID:11279123; HDA PMID:11402041; IBA; IEA
- MRPS7 (mitochondrial ribosomal protein S7): part of, HDA PMID:11402041; IDA PMID:24799711; IBA; IEA
- MRPL42 (mitochondrial ribosomal protein L42): part of, IEA
- MRPS9 (mitochondrial ribosomal protein S9): part of, IDA PMID:24799711; IBA
- MRPS26 (mitochondrial ribosomal protein S26): part of, HDA PMID:11402041; IDA PMID:24799711; IEA; IBA
- METTL17 (methyltransferase like 17): part of, IBA
- MRPS31 (mitochondrial ribosomal protein S31): part of, IDA PMID:24799711; IEA
- MRPS33 (mitochondrial ribosomal protein S33): part of, IDA PMID:24799711
- MRPS34 (mitochondrial ribosomal protein S34): part of, HDA PMID:11402041; IDA PMID:24799711; IBA
- MRPS23 (mitochondrial ribosomal protein S23): part of, HDA PMID:11402041; IDA PMID:24799711
- MRPS22 (mitochondrial ribosomal protein S22): part of, HDA PMID:11402041; IDA PMID:24799711; IBA; IEA
- DAP3 (death associated protein 3): part of, HDA PMID:11402041; IDA PMID:24799711; IBA
- MRPS18C (mitochondrial ribosomal protein S18C): part of, IDA PMID:24799711; IBA; IEA
- MRPS16 (mitochondrial ribosomal protein S16): part of, HDA PMID:11402041; IDA PMID:24799711; IBA; IEA
- MRPS17 (mitochondrial ribosomal protein S17): part of, IDA PMID:24799711; IEA; IBA
- MRPS12 (mitochondrial ribosomal protein S12): part of, HDA PMID:11402041; IDA PMID:24799711; IEA
- MRPS14 (mitochondrial ribosomal protein S14): part of, HDA PMID:11402041; IBA
- MRPS5 (mitochondrial ribosomal protein S5): part of, HDA PMID:11402041; IDA PMID:24799711; IBA; IEA
- MRPS35 (mitochondrial ribosomal protein S35): part of, IDA PMID:11344316; HDA PMID:11402041; IDA PMID:24799711; IBA
- MRPS24 (mitochondrial ribosomal protein S24): part of, HDA PMID:11402041; IDA PMID:24799711
- MRPS27 (mitochondrial ribosomal protein S27): part of, IDA PMID:24799711; IEA
- MRPS28 (mitochondrial ribosomal protein S28): part of, IDA PMID:24799711; IBA
- MRPS25 (mitochondrial ribosomal protein S25): part of, HDA PMID:11402041; IDA PMID:24799711; IBA
- A0ABI0NP59: part of, IEA
- MRPS18B (mitochondrial ribosomal protein S18B): part of, HDA PMID:11402041; IDA PMID:24799711; IBA; IEA
- E1BF33: part of, IEA; IBA
- MRPS2 (mitochondrial ribosomal protein S2): part of, HDA PMID:11402041; IDA PMID:24799711; IBA; IEA
- MRPS10 (mitochondrial ribosomal protein S10): part of, IDA PMID:24799711; IEA
- MRPS18A (mitochondrial ribosomal protein S18A): part of, HDA PMID:11402041; IEA; IBA
- MRPS6 (mitochondrial ribosomal protein S6): part of, HDA PMID:11402041; IDA PMID:24799711; IBA; IEA
- MRPS21 (mitochondrial ribosomal protein S21): part of, HDA PMID:11402041; IDA PMID:24799711; IEA
